Organism: Drosophila melanogaster
Source: FlyEnrichr library GO Biological Process 2018
Set type: genes annotated to a Gene Ontology biological process

Genes (106):
al, alpha4GT1, amx, apolpp, Arp3, Arpc1, botv, Brms1, C15, Caf1-105, CG31139, Chc, CkIIalpha, CoRest, cos, CRMP, CtsK1, CtsK2, CtsL1, CtsL2, CycG, dco, DENR, dlp, dom,
dx, Dyrk2, E(bx), e(r), ebi, Ehbp1, eIF3f1, eIF3h, Elp6, EndoGI, erm, GNBP1, grass, grnd, hbs, hh, Hipk, hpo, Hrs, hyx, ImpL2, lgs, lin-28, Listericin, Lpin,
lqf, Lst8, melt, mib1, mop, Mp, mRNA-cap, mts, N, neur, Nipped-A, nst, Nurf-38, O-fut1, p53, PGRP-LC, PGRP-SA, PGRP-SD, Polr3I, Prosap, psh, pygo, pzg, rau, rictor,
RpS3, Rtf1, rumi, shf, shi, shv, Sin1, smo, SPE, sphe, sphinx1, sphinx2, spirit, spz, Stam, step, Sulf1, sun, mTor, trbd, trol, Tsp26A, Tsp3A, Tsp86D, ttv,
Ubr3, Usp10, Usp8, Vps35, wdb, wls

Gene list: positive regulation of signal transduction (GO:0009967)
